ETV7 (ETS variant transcription factor 7)
Homo sapiens, ChEA3, ARCHS4 co-expression library

Content: the 300 genes whose expression follows the factor's most closely across public RNA-seq samples

Co-expressed genes (300):
APH1B IFI35 PARP9 TAP1 PARP14 OAS1 BATF2 IFIT3 SP110 GBP1 MX2 SECTM1 CRTC1 IRF7 XAF1 HLA-A ISG20 ISG15 EPSTI1 UBAP1 UBE2L6 SLAMF7 OAS2 FOXP3 IL27
APOL2 RSAD2 CMPK2 APOL3 MX1 CD274 APOBEC3A OAS3 GBP5 HAPLN3 DHX58 ACOD1 TNFSF10 RNF19B CD40 NCF1C TYMP IL1RN NCF1 PML LILRB2 CASP5 PARP10 SAMD9L HELZ2
APOL6 USP18 GBP4 PARP12 LILRB3 STAT2 LGALS9 IFI44 HLA-E FFAR2 IRF2 IRF1 IFIH1 IDO1 HLA-B PILRA STAT1 RNF213 LAP3 LILRA3 IRF9 HLA-C NCF1B GBP2 SQOR
SOCS1 WARS1 HCK CASP1 TRIM22 SIGLEC1 BCL3 AQP9 TANK LILRA5 CXCL10 IL15RA CCR5 TNIP1 LY6E OSCAR TAP2 SLC38A2 HERC5 IFI6 SBNO2 TLR8 DDX60L SIGLEC14 EHD1
PLSCR1 NADK POLR3E ANKRD22 SPI1 TNFRSF1B BATF TRAF1 SIGLEC5 LCP2 OGFR NFAM1 NCF2 IFITM3 CFP CLEC4E DTX3L MVP IL10RA LILRA6 NFKB2 LITAF OASL CCR1 CEACAM3
TRIM25 CYTH4 ADGRE5 UNC93B1 TNFRSF14 IFITM2 METTL18 TNIP3 CD53 TRAFD1 FPR2 SOCS3 TRANK1 ICAM1 CXCR1 AP5B1 NCF4 CD80 CXCL11 WAS GPSM3 CYBA CASP7 SELL SOD2
LYN ADORA2A IFIT1 RTP4 PSMB9 HCAR2 NOD2 GRAMD1A CASP4 FPR1 STX11 FCGR3B HS1BP3 RELB CIMAP1B RAB43 PRKCD SLC26A11 GSDMD RHOG TMEM150B TNFAIP2 IFIT2 HLX MYD88
STAM2 DENND3 BCL2A1 BST2 VASP RAC2 HCAR3 B2M MSRB1 NINJ1 ZNFX1 EFHD2 GLIPR2 LILRB1 GCH1 LIMK2 B3GAT3 ZDHHC18 IFI44L CD48 S1PR4 TIMM17A ELF4 SLAMF1 TRIM21
NAPA NMI PSMB8 LSP1 SHISA5 ARRB2 ZBP1 ADGRG3 SHKBP1 PSTPIP2 BTN3A1 TYROBP GPR132 ICAM3 GMIP MNDA SLC2A6 PLEKHO2 LILRB4 LRRC25 OGFOD2 CSTF1 KIAA0040 SLC15A3 PTAFR
TIFA ADGRE1 ADAM8 N4BP1 MEFV PPP1R18 CYTIP NIPAL4 CTSS PSME2 TNFAIP8 TCIRG1 TNFRSF10C MGAT1 OR52K3P IL6R ABTB1 DRAM1 TICAM1 FGR CXCR2 CLEC4D HCLS1 VAV1 LIME1
IGSF6 TMEM140 SCO2 MOB3A MXD1 RNF149 DDX60 CARD8 HK3 HERC6 LRP10 ARHGAP27 FCGR3A SLC31A2 FMNL1 MYO1F PIM3 ACSL1 SNX10 THEMIS2 SMAP2 TRIM35 FFAR3 PSMB10 CRLF2
PROK2 NAGK STAT5A RASGRP4 SLC7A7 R3HDM4 HLA-H ZC3H12A SIGLEC9 TNFSF9 GIMAP1-GIMAP5 FCGR1BP MMP25 NLRC5 NUB1 B3GNT8 HCG27 GLT1D1 IL4I1 RPS6KA1 NAMPT MSC NFKBIE IRF5 HPSE
